BRAF (Homo sapiens): relations recorded in curated interaction databases

BRAF interacts with AKT1 (IntAct/BioGRID/HPRD) [PMID 10869359, 25241761, 28205554]; ALDOA (BioGRID) [PMID 27684187]; AMOT (BioGRID) [PMID 34079125]; ANKFY1 (BioGRID) [PMID 34079125]; AP2B1 (BioGRID) [PMID 27684187]; ARAF (IntAct/DIP/BioGRID) [PMID 17979178, 20130576, 25241761, 28205554, 28514442, 31980649 and 2 more]; ARF5 (BioGRID) [PMID 36736316]; ARF6 (BioGRID) [PMID 34079125]; ARMCX3 (IntAct/BioGRID) [PMID 28514442, 33961781]; ATAD3A (IntAct/BioGRID) [PMID 31980649]; ATAD3B (IntAct/BioGRID) [PMID 31980649]; ATP5F1A (BioGRID) [PMID 27684187]; AURKA (BioGRID) [PMID 28205554]; BAD (BioGRID) [PMID 19667065]; BRAP (BioGRID) [PMID 18332145]; C11orf52 (BioGRID) [PMID 34079125]; CADPS (BioGRID) [PMID 12421765]; CALCRL (HPRD) [PMID 16810323]; CAV1 (BioGRID) [PMID 34079125]; CCDC88A (IntAct/BioGRID) [PMID 20936779]; CCT7 (BioGRID) [PMID 27684187]; CDC37 (IntAct/BioGRID) [PMID 17979178, 27034005, 27684187, 31980649, 33961781]; CDC42 (BioGRID) [PMID 31871319]; CEACAM8 (BioGRID) [PMID 33961781]; COPA (BioGRID) [PMID 27034005].
BRAF interacts with CPNE3 (BioGRID) [PMID 27034005]; CPVL (IntAct/BioGRID) [PMID 32707033]; CRBN (BioGRID) [PMID 32778845]; CRK (HPRD) [PMID 11278445]; CRTC3 (BioGRID) [PMID 33961781]; CTDSPL (BioGRID) [PMID 27880917]; CTSB (IntAct/BioGRID) [PMID 31980649]; CTSV (IntAct/BioGRID) [PMID 24412244]; CXADR (BioGRID) [PMID 34079125]; CXCL6 (BioGRID) [PMID 33961781]; CYLD (BioGRID) [PMID 27591049]; DELE1 (IntAct/BioGRID) [PMID 28514442, 33961781]; DIRAS3 (BioGRID) [PMID 34079125]; DNAJA1 (BioGRID) [PMID 27034005]; DNAJB11 (IntAct/BioGRID) [PMID 27034005, 31980649]; DNAJB6 (BioGRID) [PMID 27034005]; DNAJC11 (BioGRID) [PMID 27034005]; DNAJC13 (BioGRID) [PMID 27034005]; DNAJC15 (BioGRID) [PMID 27034005]; DNAJC5 (BioGRID) [PMID 33957083]; DSP (IntAct/BioGRID) [PMID 31980649]; DST (BioGRID) [PMID 12421765]; EGFR (HPRD) [PMID 11278445]; EPRS1 (BioGRID) [PMID 27684187]; EZR (BioGRID) [PMID 34079125].
BRAF interacts with FAR1 (IntAct/BioGRID) [PMID 31980649]; FARSA (BioGRID) [PMID 27684187]; FASN (BioGRID) [PMID 27684187]; FBP1 (IntAct/BioGRID) [PMID 24412244]; FBXW7 (BioGRID) [PMID 26898828]; FCN1 (BioGRID) [PMID 26186194, 28514442, 33961781]; FKBP5 (BioGRID) [PMID 27034005, 33961781]; FKBPL (IntAct/BioGRID) [PMID 28514442, 33961781]; FLOT1 (BioGRID) [PMID 34079125]; FNIP1 (BioGRID) [PMID 27353360]; FNIP2 (BioGRID) [PMID 27353360]; FRS2 (HPRD) [PMID 11278445]; GJA1 (BioGRID) [PMID 34079125]; GNAI2 (BioGRID) [PMID 27034005]; GNAS (BioGRID) [PMID 27034005]; H2AZ1 (IntAct/BioGRID) [PMID 32707033]; HDLBP (BioGRID) [PMID 36122630, 36244648]; HLA-F (BioGRID) [PMID 26186194, 28514442, 33961781]; HMGCS1 (BioGRID) [PMID 19953087]; HMGN1 (IntAct/BioGRID) [PMID 32707033]; HPX (IntAct/BioGRID) [PMID 31980649]; HRAS (IntAct/DIP/BioGRID/HPRD) [PMID 7706312, 8668348, 9154803, 22169110, 22605333, 24441586 and 8 more]; HSD11B2 (BioGRID) [PMID 27034005]; HSD17B3 (IntAct/BioGRID) [PMID 24412244]; HSP90AA1 (IntAct/BioGRID) [PMID 22939624, 27034005, 27684187, 28146421, 31980649].
BRAF interacts with HSP90AB1 (IntAct/BioGRID) [PMID 17979178, 22939624, 27684187, 31980649]; HSP90AB3P (IntAct/BioGRID) [PMID 31980649]; HSP90B1 (BioGRID) [PMID 27034005]; HSPA1A (IntAct/BioGRID) [PMID 17979178, 27684187, 31980649]; HSPA1B (IntAct/BioGRID) [PMID 17979178, 27684187, 31980649]; HSPA4 (BioGRID) [PMID 27034005, 28146421]; HSPA4L (BioGRID) [PMID 27034005]; HSPA5 (IntAct/BioGRID) [PMID 17979178, 27034005, 27684187, 31980649]; HSPA6 (IntAct/BioGRID) [PMID 31980649]; HSPA7 (BioGRID) [PMID 17979178, 27684187, 31980649]; HSPA8 (IntAct/BioGRID) [PMID 17979178, 27684187, 31980649]; HSPA9 (IntAct/BioGRID) [PMID 17979178, 27684187, 31980649]; HSPB1 (IntAct/BioGRID) [PMID 27684187, 31980649]; IGF1R (BioGRID) [PMID 27684187]; IQGAP1 (IntAct/DIP/BioGRID) [PMID 17563371, 18567582, 27034005, 27684187]; ITCH (BioGRID) [PMID 31015455, 36122630]; ITSN2 (BioGRID) [PMID 12421765]; JAZF1 (IntAct) [PMID 35016035]; JTB (BioGRID) [PMID 33961781]; JUP (BioGRID) [PMID 27684187]; KCNC4 (IntAct/BioGRID) [PMID 28514442, 33961781]; KIF14 (BioGRID) [PMID 31586073]; KRAS (IntAct/BioGRID) [PMID 19223544, 27034005, 27684187, 28205554, 28514442, 30194290 and 3 more]; KSR1 (IntAct/BioGRID) [PMID 18332145, 22510884]; KSR2 (IntAct) [PMID 22510884].
BRAF interacts with LAMP2 (BioGRID) [PMID 34079125]; LAMTOR1 (BioGRID) [PMID 34079125]; LATS1 (BioGRID) [PMID 24255178, 34079125]; LATS2 (BioGRID) [PMID 24255178, 28205554]; LCK (BioGRID) [PMID 34079125]; LGALS1 (BioGRID) [PMID 33961781]; LGALS3 (BioGRID) [PMID 24755837, 26186194, 28514442, 33961781]; LGALS7 (BioGRID) [PMID 33961781]; LGALS7B (BioGRID) [PMID 33961781]; LGALS8 (BioGRID) [PMID 26186194, 28514442, 33961781]; LGALS9 (BioGRID) [PMID 26186194, 28514442, 33961781]; LIMK1 (IntAct/BioGRID) [PMID 17979178]; LIPF (IntAct/BioGRID) [PMID 26186194, 28514442, 33961781]; LRRC73 (BioGRID) [PMID 33961781]; MAP2K1 (BIND/IntAct/DIP/BioGRID/HPRD) [PMID 7731720, 8621729, 9733801, 16810323, 16888650, 17979178 and 17 more]; MAP2K2 (IntAct/BioGRID/HPRD) [PMID 8668348, 17979178, 24746704, 25600339, 27034005, 28514442 and 3 more]; MAP2K3 (BioGRID) [PMID 28205554]; MAP2K6 (BioGRID) [PMID 28205554]; MAP2K7 (BioGRID) [PMID 27034005, 30082909]; MAP3K1 (IntAct) [PMID 16810323, 16888650]; MAPK1 (BioGRID/HPRD) [PMID 14654779, 18567582, 26285778]; MAPK3 (IntAct/BioGRID) [PMID 24412244, 25241761]; MAPKAPK3 (IntAct) [PMID 24412244]; MBD5 (BioGRID) [PMID 12421765]; MDC1 (IntAct/BioGRID) [PMID 32707033].
BRAF interacts with MRAS (BioGRID/HPRD) [PMID 12138204]; MYO5B (BioGRID) [PMID 12421765]; MYOF (BioGRID) [PMID 27034005]; NANOG (BioGRID) [PMID 30595535]; NCL (IntAct/BioGRID) [PMID 31980649]; NDUFA4 (IntAct/BioGRID) [PMID 31980649]; NEDD4L (BioGRID) [PMID 19953087, 31015455]; NME2 (BioGRID) [PMID 27684187]; NOMO1 (BioGRID) [PMID 36736316]; NOMO2 (BioGRID) [PMID 36736316]; NOMO3 (BioGRID) [PMID 36736316]; NRAS (IntAct/DIP/BioGRID) [PMID 7499408, 9368069, 21478863, 27034005, 30194290, 30639242 and 3 more]; OCLN (BioGRID) [PMID 34079125]; OIP5 (BIND/IntAct/HPRD) [PMID 12620389]; OR10A4 (BioGRID) [PMID 33961781]; OR2G6 (BioGRID) [PMID 33961781]; OR51E1 (BioGRID) [PMID 33961781]; OR6A2 (BioGRID) [PMID 33961781]; OR6B1 (BioGRID) [PMID 33961781]; OR7A5 (BioGRID) [PMID 33961781]; P4HB (IntAct/BioGRID) [PMID 31980649]; PAK2 (IntAct/BioGRID) [PMID 20936779]; PARD3 (BioGRID) [PMID 34079125]; PARP1 (BioGRID) [PMID 27684187]; PDCD11 (BioGRID) [PMID 27034005].
BRAF interacts with PEBP1 (BioGRID) [PMID 15886202]; PGAM1 (BioGRID) [PMID 27034005]; PHB1 (BioGRID) [PMID 27034005]; PHKB (IntAct/BioGRID) [PMID 17979178]; PIP4K2C (BioGRID) [PMID 27034005]; PIP5K1A (BioGRID) [PMID 27034005]; PKHD1 (BioGRID) [PMID 34079125]; PLD2 (BioGRID) [PMID 27034005]; PLEKHM3 (BioGRID) [PMID 33961781]; PPP1CA (BioGRID) [PMID 27034005]; PPP2CA (BioGRID) [PMID 31015455]; PPP2CB (BioGRID) [PMID 27034005]; PPP2R2A (BioGRID) [PMID 31015455]; PPP6C (BioGRID) [PMID 27684187]; PRDX2 (BioGRID) [PMID 27684187]; PRKACA (HPRD) [PMID 11510412]; PRKCA (IntAct) [PMID 16810323]; PRKCE (IntAct/BioGRID/HPRD) [PMID 16810323, 21625473]; PRKN (BioGRID) [PMID 35256949]; PSMC4 (IntAct/BioGRID) [PMID 31980649]; PSME3 (BioGRID) [PMID 35961969]; PTMS (IntAct/BioGRID) [PMID 32707033]; RAB11A (BioGRID) [PMID 34079125]; RAB1A (BioGRID) [PMID 27684187]; RAB2A (BioGRID) [PMID 34079125].
BRAF interacts with RAB35 (BioGRID) [PMID 34079125]; RAB3B (BioGRID) [PMID 34079125]; RAB3GAP1 (IntAct/BioGRID) [PMID 28514442, 33961781]; RAB4A (BioGRID) [PMID 34079125]; RAB5A (BioGRID) [PMID 34079125]; RAB5C (BioGRID) [PMID 34079125]; RAB9A (BioGRID) [PMID 34079125]; RAC1 (BioGRID) [PMID 31871319]; RAC3 (BioGRID) [PMID 31871319]; RAD50 (BioGRID) [PMID 27034005]; RAF1 (BIND/IntAct/DIP/BioGRID/HPRD) [PMID 1971006, 11325826, 15035987, 18332145, 20130576, 20141835 and 17 more]; RAP1A (IntAct/BioGRID/HPRD) [PMID 9560161, 10454553, 16507992, 26280580]; RAP1B (BioGRID) [PMID 27034005]; RAP1GAP (BioGRID/HPRD) [PMID 10854065, 11278445]; RAPGEF1 (HPRD) [PMID 11278445]; RASSF1 (BioGRID) [PMID 28205554]; REST (BioGRID) [PMID 27976729]; RHEB (HPRD) [PMID 16803888]; RHOA (BioGRID) [PMID 31871319]; RHOB (BioGRID) [PMID 31871319, 34079125]; RHOD (BioGRID) [PMID 31871319]; RHOF (BioGRID) [PMID 31871319]; RHOG (BioGRID) [PMID 31871319]; RHOH (BioGRID) [PMID 31871319]; RHOQ (BioGRID) [PMID 31871319].
BRAF interacts with RND1 (BioGRID) [PMID 31871319]; RND2 (BioGRID) [PMID 31871319]; RND3 (BioGRID) [PMID 31871319]; RNF149 (BioGRID) [PMID 22628551]; RNF43 (BioGRID) [PMID 34702444]; RPS27A (IntAct/BioGRID) [PMID 31980649]; RPS6KA2 (IntAct) [PMID 16810323]; RPS6KB2 (IntAct/BioGRID) [PMID 16810323, 21625473, 25324306]; RPTOR (IntAct/BioGRID) [PMID 28514442, 31980649]; S100P (BioGRID) [PMID 33961781]; SDF2L1 (IntAct/BioGRID) [PMID 31980649]; SERPINA12 (BioGRID) [PMID 28514442, 33961781]; SFN (IntAct/BioGRID) [PMID 15778465, 27034005, 27684187, 28205554, 31980649, 36931259]; SGK1 (HPRD) [PMID 10869359]; SLC25A11 (IntAct/BioGRID) [PMID 31980649]; SLC25A22 (IntAct/BioGRID) [PMID 31980649]; SLC5A7 (BioGRID) [PMID 33961781]; SMURF2 (BioGRID) [PMID 31015455]; SPRY2 (BioGRID) [PMID 19690147]; SPTBN4 (IntAct/BioGRID) [PMID 31980649]; SSB (BioGRID) [PMID 27684187]; STK11 (BioGRID) [PMID 28205554]; STK3 (BioGRID) [PMID 36038253]; STX7 (BioGRID) [PMID 34079125]; TAF1 (BioGRID) [PMID 31753913].
BRAF interacts with TERF1 (IntAct/BioGRID) [PMID 20936779]; TERT (BioGRID) [PMID 28205554]; TGOLN2 (BioGRID) [PMID 35696571]; TIMM50 (BIND/IntAct) [PMID 12620389]; TMEM17 (BioGRID) [PMID 26638075]; TMEM33 (IntAct/BioGRID) [PMID 31980649]; TRAF2 (BioGRID) [PMID 29748372]; TRAF3 (IntAct) [PMID 23153539]; TRAP1 (BioGRID) [PMID 26084290]; TRIM25 (BioGRID) [PMID 29117863]; TXNDC12 (IntAct/BioGRID) [PMID 31980649]; TYK2 (IntAct) [PMID 21625473]; UBA52 (IntAct/BioGRID) [PMID 31980649]; UBB (IntAct/BioGRID) [PMID 31980649]; UBC (IntAct/BioGRID) [PMID 31980649]; UBLCP1 (BioGRID) [PMID 27034005]; USP28 (BioGRID) [PMID 33961781]; VANGL1 (BioGRID) [PMID 27034005]; VIM (BioGRID) [PMID 27034005]; VIRMA (BioGRID) [PMID 29507755]; WDR6 (BioGRID) [PMID 27034005]; WWP1 (BioGRID) [PMID 31015455]; WWP2 (BioGRID) [PMID 31015455]; YWHAB (BIND/IntAct/BioGRID/HPRD) [PMID 10931830, 12620389, 15324660, 17353931, 24255178, 27034005 and 7 more]; YWHAE (IntAct/BioGRID) [PMID 17979178, 27034005, 27684187, 28514442, 31980649, 32707033 and 3 more].
BRAF interacts with YWHAG (IntAct/BioGRID/HPRD) [PMID 15324660, 17353931, 17979178, 27034005, 27684187, 28205554 and 6 more]; YWHAH (IntAct/BioGRID/HPRD) [PMID 8668348, 17979178, 27034005, 28514442, 31980649, 32707033 and 3 more]; YWHAQ (IntAct/BioGRID/HPRD) [PMID 8668348, 10854065, 15324660, 17353931, 17979178, 18332145 and 8 more]; YWHAZ (IntAct/BioGRID/HPRD) [PMID 8668348, 15161933, 15324660, 17353931, 17979178, 26496610 and 9 more]; ZFPL1 (BioGRID) [PMID 34079125]; ZNF189 (IntAct/BioGRID) [PMID 24412244]; ZNF365 (BioGRID) [PMID 33961781]; ZNF510 (IntAct/BioGRID) [PMID 24412244].
BRAF is in a complex with CNKSR1 (CORUM) [PMID 15845549]; KSR1 (CORUM) [PMID 17979178, 18332145]; MAP2K1 (CORUM) [PMID 17979178, 18332145]; MAP2K2 (CORUM) [PMID 17979178]; RAF1 (CORUM) [PMID 16364920, 17979178, 18332145]; YWHAE (CORUM) [PMID 17097148, 17979178]; YWHAZ (CORUM) [PMID 17097148, 18332145].